# miR-665 (seed CCAGGAG)

Organism: Homo sapiens
Source: TargetScanHuman 8.0
Method: default predictions from seed matches in 3' UTRs; a lower score predicts stronger repression

Members: hsa-miR-665 ACCAGGAGGCUGAGGCCCCU

Cumulative weighted context++ score -0.4 or lower (56):
ADGRG1 ALG8 ANKRD13C ASB6 BBC3 BORA BTBD19 C3orf70 CARHSP1 CASTOR3P CHKB CHST3 CNPY3 COPS7B DCTN3 EHF ELN FCGRT GDPD5 GSX2 HEYL HOXB5 IGFN1 INSIG1 JPH4
LIX1L LSM5 LSP1 LUZP1 MCRS1 MTFR1L NEDD8 NKIRAS2 NNAT NODAL OCEL1 OCSTAMP PAN2 PGPEP1 PKNOX2 PRELP PRSS8 PTPRB RADIL SACK1F SDC1 SEMA4A SMYD1 SRCIN1 STX4
SYNGR2 SYT2 TMEM41A TNFRSF13C TP53I11 TXNL1

Score from -0.4 to -0.2 (144):
LRCH3, HAO1, APOC4, ZNF787, KCNN3, LIN52, PRR13, POLR3H, BCAM, ARL4A, MAPK4, DDX11, KIF21B, ADAM11, DLX3, NTMT1, ARHGAP9, MGAT1, CYTH3, PEX6, ATG13, RTN2, DPF2, PRR15L, THRA,
TGFBR1, CD2BP2, ST8SIA2, CACNG8, TAF5L, SLC30A6, SURF4, TM9SF4, PDE7A, C1orf21, ZNF10, C6orf62, VPS53, PRR14L, TOR2A, KREMEN1, HABP4, TIMP3, NFATC4, SLC46A1, SHH, MOCS1, AC010441.1, EXT1, ZNF740,
EXOSC2, ARHGAP1, UBE2Q1, TMEM129, POU2F1, PRR19, MANBAL, CHIC2, RASGEF1B, PRR3, KDM5C, PADI3, ZNF280C, GLIPR2, IKBKE, APOLD1, CDC25A, AJAP1, VPS4A, C3orf38, STX3, SEMA3G, OVOL1, CDR1, SH2D2A,
KDR, BSCL2, RASSF7, FADS3, IGF2, ENO2, CABP7, SEPTIN3, TOMM40L, CRIM1, CCDC74A, TBC1D10C, VANGL2, DUSP16, PCYT1B, TMED9, RBPJL, TIMM22, GRIK3, LDLRAD2, BSND, TRIM8, CCDC92, RIMS4, LITAF,
NAV1, GRIN2B, TAFA1, ZNF710, MLLT1, CSNK2B-LY6G5B-1181, SORD, SVEP1, GNL3L, GPX3, HMGA1, SMAD7, AQP2, PSMF1, TIMM10B, IL7R, CDC42SE1, RP11-382J12.1, SLC37A3, SOST, ARPC4-TTLL3, XYLT1, CHMP4C, WNT2B, FBXO41,
TPT1, BABAM2, SUMO1, RASSF5, CBX5, SLC26A10P, LRRC75A, LASP1, ORMDL3, RAB3B, ACTR5, P3H4, ACACB, ONECUT2, ABHD4, YBX2, SOX17, IKBKE-AS1, TGFBR2

Score weaker than -0.2, or not scored (305):
MORC2, NXN, C1RL, ATXN7L3, FICD, GDAP1L1, CD34, SAP30BP, ABCA9, ST3GAL3, DLGAP3, NLRC5, STARD9, ZBTB7B, ADCYAP1R1, RLIM, GRM4, CCDC171, ARFGEF3, EFNB1, TMEM242, PHF1, DCAF11, KHNYN, NIPBL,
ATP8A2, SENP5, MRPS35, TMEM185B, PAG1, TRMT61A, MALL, PPP1R9A, SFMBT1, HEMK1, DNMT3A, RGP1, AGO1, MLEC, GPLD1, SLC23A2, ZNF618, CBFA2T2, RARB, SV2A, FBXL19, UQCC1, KIF6, ITPA, SNX21,
PPM1N, OPCML, MGAT5, PLEKHG1, LCMT2, DOK6, NEURL1B, DEDD, SMG6, COL9A2, RPS6KA3, HMGB3, PSMD11, PAOX, DIAPH1, TBC1D15, NHSL2, UQCC2, ECE2, NLK, RIMKLB, LRCH4, NSD1, CHURC1, CDX2,
GAN, NT5C1A, SRCAP, FBXO47, SOCS7, PARVA, FHIP2B, CALR, IMPDH1, C1orf35, CMC1, ISY1, NRGN, KCNB1, WTIP, SF1, KAT6A, MED28, TSKU, PRICKLE2, ZNF366, LIF, PIGV, CXCR5, TBC1D16,
DLG5, SLC17A7, ZBTB7A, CRTC1, SRRM3, PCDHB16, OTUD7B, MINDY2, NPTXR, TMEM170A, POLE, CCDC85C, SH2D4B, GKN2, AREL1, TET3, LYPD5, MGA, SLC25A33, SRF, CEP57L1, USP49, C11orf68, EHD3, HAP1,
ST20-AS1, RNASE13, TBC1D10B, METTL22, WNT8B, MEF2D, ZNF652, ESRRG, METAP2, MRPL17, MRPL4, ANKRD52, RMND5B, GABRE, DUSP4, ZNF646, DDX49, SHC1, HECTD4, MPST, DLK1, FNDC5, NIT1, DBNL, MYO10,
PPP1R12B, PALM, RPRD2, BTN3A1, HMGB1, STX1B, B4GALNT1, MIGA2, FGF2, RNF157, ATG2A, SLC31A1, MYH11, CCAR2, SLAMF6, FXYD7, P2RY2, CCDC180, ZCCHC24, SV2C, AMOT, PDGFRB, OARD1, KIRREL1, FOSL2,
AQR, TMEM115, PLAGL2, TRIM41, ZNF445, ZNF609, TOM1, FBRS, SRPRB, NFE2L1, PARP16, OGT, GDA, SZRD1, BTN2A1, TIMM13, NME7, FZD5, PDPK1, IPPK, FRMD3, DGKG, CTB-54O9.9, MMP24, SLC30A2,
SRSF10, FGFR1, RAB26, MEX3A, WDR91, SPRED1, SUSD6, BNC2, GGA1, PPP1R8, LGI4, FGF9, MFHAS1, MUC19, GLP1R, NXF1, CEP72, ACP7, AGAP2, DRAXIN, TMEM259, NSG2, EEIG1, BTN2A2, PTGES3L,
CDKN2B, PACS1, HM13, DRAM1, SRGAP2, AKT3, PAFAH1B2, TMEM86A, MTSS2, CSNK1G1, KCNJ1, TRIM44, PLEKHO2, ARMC7, UNC5B, PLEKHM1, THRB, AC007375.1, GNG2, TMPRSS5, ARPC4, CDC5L, TRIM66, MLLT6, NKX3-2,
ZNF512B, TERT, ALG9, KIAA1614, SETBP1, ABCB8, CTNNBL1, CNTNAP1, RELT, TENT4B, MTURN, MAFG, B3GNT7, SVOP, STAT3, C22orf46P, BTN3A2, ENPP6, DDHD1, EMC10, TIMP4, PPP2R2A, MYO18A, WRAP73, CORO2B,
MEF2A, IL1RAPL1, VWA7, DMRTA1, FBN3, PGAP2, CNNM1, MED29, SLC29A1, KLHDC3, CAPN5, PHC2, MPV17, ASB11, IL10RA, NECTIN1, CACNB3, RDH8, MAPK8IP3, STK4, PLPP3, EPOR, KCNJ5-AS1, ATXN1L, SPMIP8,
SREK1IP1, CCM2L, TGFB3, SETD7, HS6ST1
